DDX51 K562
Homo sapiens, ENCODE eCLIP, as collected in the RBP Gene Set Collection v1.0

Content: genes whose RNA carries reproducible eCLIP peaks of the protein in the named cell line

Bound RNAs (236):
DENND1A, RPS10-NUDT3, MIR3667HG, H2AZ1, IGFL2-AS1, CDC45, HNRNPF, GIPR, CUX1, KLHL22, TNK2, GATA2-AS1, FASN, YWHAZ, PKNOX1, MPC1, TTC3, ATN1, YJEFN3, MIR210HG, WWP1, RER1, DDX5, TMUB1, SDF4,
KBTBD11-OT1, HYOU1, SLC29A2, PIEZO1, MIRLET7A1HG, SREBF1, H3-3B, MAEA, RHEB, SNHG22, FLOT1, FUBP3, ABHD17A, SSBP4, GTPBP2, TPTEP1, MIR638, TMC6, TELO2, RNASET2, COL18A1, NRSN2-AS1, OPLAH, ANKRD28, SLC25A6,
EGFL7, NPM1, CYBRD1, STX4, AHCYL1, NAP1L4, ITGB1, SRSF6, MIR142HG, ANKRD11, SEPTIN5, HP1BP3, ZSCAN22, HMGN2, DOT1L, ATP5PO, ICAM5, CPNE7, EIF4E, STIP1, BIRC6, COMT, ARHGEF10, ESYT2, NUP210,
TAB2, SLC6A8, SENP3-EIF4A1, ULK1, HBP1, HIC2, MYH10, FSCN1, LONP1, CALM2, DDX3X, EHMT1, PPIA, CLOCK, NUDT3, BMP2K, JARID2, RNF2, ARID1A, ADARB1, ZDHHC8, TCFL5, ESRRA, CBX4, KXD1,
GUSBP18, CHD1, EZH2, SCARNA17, NSD2, TCF3, NPLOC4, PPP1R14B, SNRNP70, CAPRIN2, VKORC1L1, SERPINH1, SAR1A, GUK1, ZEB2, HIRA, NFIC, SNORD15B, NOP58, NCKAP1, MELTF, DGCR8, RNU7-1, ISYNA1, GNB1,
DAZAP1, MTCL2, PFKL, NOL4L, PTPN12, SNORD15A, ABCA13, C22orf39, EHBP1L1, HMGB2, PSME4, CERS2, ELF2, TMEM74B, PTTG1IP, OAZ1, IGF2BP3, PIAS4, PUM1, AGRN, BSG, LARP1, C12orf57, CORO1C, HNRNPA3,
SNORD11, ABO, DVL1, GMPR, AHDC1, HOXB4, ST6GAL1, TRIR, ZFAS1, PPP2R5C, SLC39A10, MATR3, AGAP3, QSER1, RABL6, FAM178B, RPS3, FGFR3, CTNNB1, DNM2, GSE1, DYRK1A, ARHGAP5, THUMPD3-AS1, ARID3A,
TRMT2A, ZNF706, MICALL2, IER2, B4GALNT4, UBALD2, HNRNPUL1, ADAMTS14, TERF2, SET, GNAS, VPS28, TGFBR1, ZFPM1, CCT6A3P, XPO1, PTMA, PUM2, PPP2CB, NME4, SRSF4, TPM4, SPPL2B, RASA3-IT1, MIR17HG,
LENG8, PIP5K1C, NEAT1, SND1, SSBP3, HNRNPU, GAS5, ASPSCR1, YY1-DT, ACTB, SNORD12B, ADNP, SKI, SNORD3B-1, SEMA4C, SYNCRIP, PHF10, STAT5B, PGRMC2, LRRC41, RANBP1, STMN1, ACAP3, UNKL, EFHC1,
ZNF316, EIF4A1, RASA3, PAQR8, HOXB3, MED13L, RPL5, CTBP2, CBFA2T3, SAP25, DYNC2I1
